Gene set: rod bipolar cell
Species: Danio rerio
Database: FishEnrichr library Phenotype GeneRIF Predicted zscore
Set type: genes predicted for the term from their co-expression with genes already linked to it

Genes (62):
- kiss1ra (KISS1 receptor a)
- scube1 (signal peptide, CUB domain, EGF-like 1)
- draxina (dorsal inhibitory axon guidance protein a)
- slc17a7a (solute carrier family 17 member 7a)
- nme2a (NME/NM23 nucleoside diphosphate kinase 2a)
- rho (rhodopsin)
- sema6d (semaphorin 6D)
- ldb2a (LIM domain binding 2a)
- nrl (neural retina leucine zipper)
- smad7 (SMAD family member 7)
- elovl4b (ELOVL fatty acid elongase 4b)
- opn4xb (opsin 4xb)
- rxfp1 (relaxin family peptide receptor 1)
- gatd3l (glutamine amidotransferase class 1 domain containing 3, like)
- avpr1ab (arginine vasopressin receptor 1Ab)
- chrna6 (cholinergic receptor, nicotinic, alpha 6)
- opn1lw2 (opsin 1 (cone pigments), long-wave-sensitive, 2)
- cdx1b (caudal type homeobox 1 b)
- cyp21a2 (cytochrome P450 family 21 subfamily A member 2)
- mul2 (mitochondrial E3 ubiquitin protein ligase 2)
- hs3st3l (heparan sulfate (glucosamine) 3-O-sulfotransferase 3-like)
- rbp3 (retinol binding protein 3)
- ndrg1b (N-myc downstream regulated 1b)
- camk1gb (calcium/calmodulin dependent protein kinase IGb)
- ip6k2a (inositol hexakisphosphate kinase 2a)
- gja10b (gap junction protein alpha 10 b)
- pax6b (paired box 6b)
- lrp2a (low density lipoprotein receptor-related protein 2a)
- abrab (actin binding Rho activating protein b)
- vsx1 (visual system homeobox 1 homolog, chx10-like)
- zdhhc16a (zDHHC palmitoyltransferase 16a)
- calb2b (calbindin 2b)
- opn1sw2 (opsin 1 (cone pigments), short-wave-sensitive 2)
- tnni1a (troponin I type 1a (skeletal, slow))
- opn1lw1 (opsin 1 (cone pigments), long-wave-sensitive, 1)
- reep6 (receptor accessory protein 6)
- gnb5b (G protein subunit beta 5b)
- nr5a1a (nuclear receptor subfamily 5, group A, member 1a)
- prnpa (prion protein a (Kanno blood group))
- egfra (epidermal growth factor receptor a (erythroblastic leukemia viral (v-erb-b) oncogene homolog, avian))
- guca1c (guanylate cyclase activator 1C)
- kcnip3b (potassium voltage-gated channel interacting protein 3b)
- adora2aa (adenosine A2a receptor a)
- gdnfa (glial cell derived neurotrophic factor a)
- tll1 (tolloid-like 1)
- opn4.1 (opsin 4.1)
- aicda (activation induced cytidine deaminase)
- sim1a (SIM bHLH transcription factor 1a)
- inaa (internexin neuronal intermediate filament protein, alpha a)
- six3b (SIX homeobox 3b)
- rhol (rhodopsin, like)
- inab (internexin neuronal intermediate filament protein, alpha b)
- gnb1a (G protein subunit beta 1a)
- hsp70.3 (heat shock cognate 70-kd protein, tandem duplicate 3)
- pcdh15a (protocadherin-related 15a)
- guca1ab.1 (guanylate cyclase activator 1Ab.1)
- cdc14aa (cell division cycle 14Aa)
- mtf1 (metal-regulatory transcription factor 1)
- hsp90aa1.2 (heat shock protein 90 alpha family class A member 1, tandem duplicate 2)
- gcgrb (glucagon receptor b)
- six7 (SIX homeobox 7)
- mef2cb (myocyte enhancer factor 2cb)
